GO term: lncRNA binding
Species: Rattus norvegicus
Database: Gene Ontology annotations
Description: Binding to a long noncoding RNA (lncRNA).
Identifier: GO:0106222
Synonyms: long noncoding RNA binding
Parent terms: is a RNA binding
Aspect: molecular function
Evidence codes: IDA direct assay; IEA electronic annotation; ISO sequence orthology

Genes annotated directly (5):
- Rad21 (RAD21 cohesin complex component): enables, IDA PMID:33741460
- Haus8l2 (HAUS augmin-like complex, subunit 8 like 2): enables, IEA
- Pou1f1 (POU class 1 homeobox 1): enables, IDA PMID:30982661
- Dhx36 (DEAH-box helicase 36): enables, IEA
- Nono (non-POU domain containing, octamer-binding): enables, IDA PMID:30566058

Genes annotated directly: enables, ISO (37):
- Atp2a2 (ATPase sarcoplasmic/endoplasmic reticulum Ca2+ transporting 2)
- Brd3 (bromodomain containing 3)
- Celf1 (CUGBP, Elav-like family member 1)
- Celf2 (CUGBP, Elav-like family member 2)
- Csde1 (cold shock domain containing E1)
- Ctbp1 (C-terminal binding protein 1)
- Dnmt1 (DNA methyltransferase 1)
- Dnmt3b (DNA methyltransferase 3 beta)
- Hadhb (hydroxyacyl-CoA dehydrogenase trifunctional multienzyme complex subunit beta)
- Hnrnpk (heterogeneous nuclear ribonucleoprotein K)
- Hnrnpu (heterogeneous nuclear ribonucleoprotein U)
- Kdm1a (lysine demethylase 1A)
- Mir135a2 (microRNA 135a-2)
- Mir185 (microRNA 185)
- Mir195 (microRNA 195)
- Mir223 (microRNA 223)
- Mir29a (microRNA 29a)
- Mir29b-3 (microRNA mir-29b-3)
- Mir29b1 (microRNA 29b-1)
- Mir29b2 (microRNA 29b-2)
- Mir361 (microRNA 361)
- Mir665 (microRNA 665)
- Mir671 (microRNA 671)
- Mir7-1 (microRNA 7-1)
- Mir7-2 (microRNA 7-2)
- Pcbp2 (poly(rC) binding protein 2)
- Pdia3 (protein disulfide isomerase family A, member 3)
- Ppargc1a (PPARG coactivator 1 alpha)
- Pum2 (pumilio RNA-binding family member 2)
- Sirt6 (sirtuin 6)
- Smarca4 (SWI/SNF related BAF chromatin remodeling complex subunit ATPase 4)
- Sugt1 (SGT1 assembly cochaperone of MIS12 kinetochore complex)
- Usp17l8 (ubiquitin specific peptidase 17 like family member 8)
- Usp17la (ubiquitin specific peptidase 17-like A)
- Usp17la2 (ubiquitin specific peptidase 17-like a2)
- Usp17lh (ubiquitin specific peptidase 17 like H)
- Yy1 (YY1 transcription factor)

Genes annotated directly: enables, IEA; ISO (12):
Eef2, Ddx17, Rbm33, Ezh2, Ppme1, Elavl1, Stat3, Hspa8, Klf4, Wdr82, Suz12, Dnmt3a
